Vandetanib
Homo sapiens, DSigDB

Evidence: ChEMBL activity

Targets (1):
- HTT (huntingtin): Potency 12589.3 nM
